GO0016655 oxidoreductase activity acting on nadh or nadph quinone or similar compound as acceptor
Homo sapiens, miEAA, miRWalk GO mature

microRNAs (12):
hsa-miR-186-5p hsa-miR-26b-5p hsa-miR-484 hsa-miR-93-3p hsa-miR-125b-2-3p hsa-miR-455-3p hsa-miR-155-5p hsa-miR-92a-3p hsa-miR-744-5p hsa-miR-98-5p hsa-miR-181d-5p hsa-miR-193b-3p
